microRNA set: Rps23
Species: Mus musculus
Database: miEAA, miRTarBase mature

microRNAs (2):
- mmu-miR-881-3p
- mmu-miR-694
